Set: myelitis
Species: Homo sapiens
Database: Harmonizome dataset DISEASES Text-mining Gene-Disease Association Evidence Scores
Set type: disease
Association: gene-disease associations from automated text-mining of biomedical literature
Measurement: association by text-mining

Genes (62):
AQP4, MOG, MBP, IFNB1, DPYSL5, AMPH, RANBP2, MPZL2, ENTREP3, HLA-DPB1, CD4, RANGRF, RGPD3, CERT1, CRLF1, BCS1L, TNFRSF1B, ATM, AGL, RCOR1, CD74, IL6, ZC3H12D, KAT8, MINK1,
CST3, TXNDC9, SLC5A7, PVR, CFAP74, MYRF, CCL11, SLC67A1, ATG12, AIF1, EED, MTR, CYCS, KLK8, CARTPT, DDR1, IL9, CLDN11, STAB2, HMGA2, S100B, CBLIF, DEFB4A, ENO2, GCDH,
GFAP, NELFCD, CD19, IGHV4-39, ALB, CCL5, LGI1, IL17A, CNTN2, NTF4, TNFSF13B, FCER2
